Phenotype: larval nociceptive neuropil
Species: Drosophila melanogaster
Database: FlyBase phenotype annotations (phenotypic class, or the anatomical structure affected)
Description: Ventral region of the larval ventral nerve cord that contains the axon terminals of nociceptive class IV dendritic arborizing neurons (Burgos et al., 2018).
Identifier: FBbt:00047726
Synonyms: larval C4da neuropil
Parent terms: is a synaptic neuropil domain; part of larval ventral nerve cord

Genes whose perturbation gives this phenotype (3):
- wit (wishful thinking): wit<A12> (somatic clone) PMID:39137988
- Mad (Mothers against dpp): Mad<1-2> (somatic clone) PMID:39137988
- put (punt): put<10460> (somatic clone) PMID:39137988
